Organism: Homo sapiens
Source: miEAA, GO Annotations mature

microRNAs (6):
- hsa-miR-16-5p
- hsa-miR-199a-3p
- hsa-miR-199b-3p
- hsa-miR-329-3p
- hsa-miR-342-5p
- hsa-miR-424-5p

microRNA set: negative regulation of vascular endothelial growth factor signaling pathway (GO:1900747)
